Organism: Homo sapiens
Source: miEAA, GO Annotations indirect mature

microRNAs (5):
- hsa-let-7a-5p
- hsa-miR-1-3p
- hsa-miR-16-5p
- hsa-miR-30a-5p
- hsa-miR-7-5p

microRNA set: arginase activity (GO:0004053)
